Organism: Homo sapiens
Source: Enrichr library DepMap CRISPR GeneDependency CellLines 2023
Set type: genes whose CRISPR knockout reduces the fitness of a cancer cell line
Resource: https://depmap.org/

Genes (373):
ATXN10 GLUL C17orf58 ESRRA UQCC1 PLAGL2 TEDC1 EDC4 NCKAP1 KMT2D TUBE1 RPSA SETDB1 RPL36A RB1CC1 RHOF CTC1 ASH1L RBM10 NFRKB NF1 IGF1R LRRC37A2 HSPB7 SVBP
WFDC9 OR1E2 EMC1 YAP1 ZNF658 UBC CYP2C18 FLII ZBTB7A NDUFV1 JMJD6 IKBKG EXOC7 ZNF468 SPRR1B OR2T2 PUM3 HUS1 AGAP9 PIK3R4 SLC38A2 NISCH INS BOD1L1 GOT2
MRPS26 YWHAZ DVL1 BRAT1 EP300 FAM177A1 CENPU PF4 STXBP3 DSTN RPS2 TCF7L2 AMY2A TOR2A DDA1 AQP7 MYBL2 PDCL3 HAO2 MIX23 POTEM UQCR11 CDS2 DBNDD1 EHMT2
NDUFA6 RPL21 NFYA TUBG2 XRCC2 TTC7A TPRKB EIF3L SACK1D RCN2 ERP29 UQCRQ DUXA MAP3K7 KMT2A OR4K1 BAP1 TOX4 CD3D EHMT1 NDUFAF4 H3C11 TLN1 ARL4A PTBP1
DROSHA RAB10 KRTAP4-5 ADRM1 CCDC152 GGTLC1 NDUFA2 ZNF273 SREK1 AVPR1A PFAS SMG8 SRRM2 SNRNP48 SAP130 FAAP20 DRG1 RBM33 ALX3 NR2F2 LENG1 GOLGA8R SSBP1 MPZL2 PYURF
ZNF730 RPL13A RRN3 DIAPH1 OR6C6 USP17L10 TSC2 PCDHGA4 KRT8 PC PLEC H2BC26 ILK MRPS7 C1D WASF2 PTAR1 RPL23A WDR36 HLA-A VN1R2 TCP11L2 FADD LSM12 IRF2BP2
TCERG1 PLB1 CNOT2 MTA2 GATA6 KLF16 WDR73 RASA4 IQGAP1 H2AC7 MEAF6 STRIP1 OR5K3 CRIPT RNF40 FOXM1 FAM168A OR4N2 TPSAB1 MOGS ARPP19 DNAJA1 FERMT1 FCGR1A CDC42SE1
GTPBP10 OR2B11 TWNK MZT2B FANCL GART POTEF NDUFS1 DPY30 NAA35 SREBF1 SOX9 DOT1L NPB SCNM1 MTRF1L KATNB1 ENO1 RPL6 CCDC51 NDUFB1 KRTAP10-1 NCOA6 PMM2 LEMD2
NDUFA9 CYP4F2 RFX8 RGPD4 KIF14 PTMS SLC4A7 IRS2 GCN1 BET1 RNASEK POLR2M RPL35A NDUFB4 PEX5 SLC25A10 FBXO11 STX4 MED19 HEATR3 COX10 LGALS9B ASH2L SNRPD3 CA5A
RAF1 PSG5 KLF5 LIAS BCS1L TRMT10C AP3B1 TMSB10 SUMO2 NUPR2 RPL15 IMPDH2 TRIP13 ZNRD2 BLM COP1 MRPL1 ATG9A NDUFA13 TRIM43 SPTSSA PTTG1 OR10A4 INTS4 H4C16
DNAJB6 SMIM11 UBE2V1 ZMYND8 DET1 BRPF1 SAMD4B MRS2 FURIN CDX2 NFKBIE GATAD2A OR5H15 POT1 TAF1D HIKESHI C12orf71 EFR3A TADA2B VTI1B CWC25 SELENOH MRPS25 LENG8 PCNP
HLA-C KCTD10 BMPR1A OR4C6 SDHB MARK2 LCE1F ZBTB39 SERINC4 HNF1A ZBTB7B PHF12 ZC3H4 CKS2 ASCC3 FASN GGT1 OR1D5 LST1 EEF1A1 KAT6A CXXC1 EIF5B HNRNPA1 CTNNB1
TSC22D2 ANKRD36 NDUFS2 DNLZ SATB2 CNOT9 TAX1BP3 FKBP1A CYB5R4 ZNF687 NCOA4 CYC1 SAMD10 CHTOP SMG1 CS NT5C3B LLGL2 LGALS9 INTS14 VOPP1 TNS3 NSRP1 UMPS RIPK3
CCDC12 ISCA1 RPS10 DDX50 WDR70 TRIM54 WDR48 SP2 ULBP2 AKR1B15 TMEM41B MBTPS2 AHCYL1 CCND2 SLC38A1 ACAD9 SLC7A1 TMEM50A EXOC8 EXOC2 ATP6V0E1 RRAGC MZT2A BRI3 CEPT1
CIT MARCHF9 RPL7L1 ZMYND10 LAMTOR4 MED10 TEN1 ODF1 LCE2C NDUFB6 CDCA3 EGR2 KRAS UBE2Z MTRF1 SHOC2 DHX30 RTTN ATP5ME NDUFA1 MTHFD2L RFC1 SLC1A5

Gene set: LS1034
